Bunyamwera virus: curated Gene Ontology annotations
Source: UniProt-GOA
Evidence codes: EXP inferred from experiment; IDA direct assay; IMP mutant phenotype; ISS sequence or structural similarity

host cell Golgi apparatus (cellular component, GO:0044177)
- L (RNA-directed RNA polymerase L): located in, ISS

host cell cytoplasm (cellular component, GO:0030430)
- L: located in, EXP PMID:19141438

host cell endoplasmic reticulum (cellular component, GO:0044165)
- L: located in, ISS

host cell endoplasmic reticulum-Golgi intermediate compartment (cellular component, GO:0044172)
- L: located in, ISS

RNA-templated viral transcription (biological process, GO:0039696)
- L: involved in, ISS

negative regulation by virus of viral protein levels in host cell (biological process, GO:0046725)
- N (Non-structural protein NS-S): involved in, IMP PMID:11209062

negative stranded viral RNA replication (biological process, GO:0039689)
- L: involved in, ISS

symbiont-mediated suppression of host gene expression (biological process, GO:0039657)
- N: involved in, IMP PMID:11209062

symbiont-mediated suppression of host mRNA transcription via inhibition of RNA polymerase II activity (biological process, GO:0039523)
- N: involved in, IMP PMID:15150262

symbiont-mediated suppression of host type I interferon-mediated signaling pathway (biological process, GO:0039502)
- N: involved in, IDA PMID:15150262; involved in, IMP PMID:11209062

viral budding from Golgi membrane (biological process, GO:0046760)
- GP (Envelopment polyprotein): involved in, IDA PMID:18547336; involved in, IDA PMID:8337827

viral budding via host ESCRT complex (biological process, GO:0039702)
- GP: involved in, IDA PMID:8337827

viral gene expression (biological process, GO:0019080)
- N: involved in, IMP PMID:11209062
